Organism: Homo sapiens
Source: Enrichr library Jensen DISEASES
Set type: genes associated with a disease
Resource: http://diseases.jensenlab.org/

Genes (21):
- ABCC9 (ATP binding cassette subfamily C member 9)
- AJAP1 (adherens junctions associated protein 1)
- AMY2B (amylase alpha 2B)
- CAMTA1 (calmodulin binding transcription activator 1)
- CASZ1 (castor zinc finger 1)
- GABRD (gamma-aminobutyric acid type A receptor subunit delta)
- HIRA (histone cell cycle regulator)
- KCNAB2 (potassium voltage-gated channel subfamily A regulatory beta subunit 2)
- KLHL17 (kelch like family member 17)
- LUZP1 (leucine zipper protein 1)
- MAGI2 (membrane associated guanylate kinase, WW and PDZ domain containing 2)
- MFAP4 (microfibril associated protein 4)
- MMP23B (matrix metallopeptidase 23B)
- PLCH2 (phospholipase C eta 2)
- PRDM16 (PR/SET domain 16)
- PRDM6 (PR/SET domain 6)
- PTER (phosphotriesterase related)
- RERE (arginine-glutamic acid dipeptide repeats)
- SRPX2 (sushi repeat containing protein X-linked 2)
- TNNI2 (troponin I2, fast skeletal type)
- UBE4B (ubiquitination factor E4B)

Gene set: Chromosome 1p36 deletion syndrome
